Organism: Gallus gallus
Source: Gene Ontology annotations
Aspect: molecular function
Evidence codes: IBA biological aspect of ancestor; IEA electronic annotation

Genes annotated directly (1):
- GH: enables, IEA; IBA

Genes annotated directly: enables, IBA; IEA (4):
JAK3, JAK2, JAK1, TYK2

GO term: growth hormone receptor binding
Binding to a growth hormone receptor.
Identifier: GO:0005131
Parent terms: is a cytokine receptor binding; is a hormone receptor binding
